Organism: Bos taurus
Source: Gene Ontology annotations
Aspect: biological process
Evidence codes: IEA electronic annotation

Genes annotated directly: involved in, IEA (7):
- INSL3 (insulin like 3)
- HTR5B (5-hydroxytryptamine receptor 5B)
- HTR2B (5-hydroxytryptamine receptor 2B)
- HTR7 (5-hydroxytryptamine receptor 7)
- HTR2A (5-hydroxytryptamine receptor 2A)
- HTR4 (5-hydroxytryptamine receptor 4)
- HTR6 (5-hydroxytryptamine receptor 6)

Further genes annotated to more specific terms (11):
- A0AAA9SBU1
- GNAI1 (G protein subunit alpha i1)
- GNAO1 (G protein subunit alpha o1)
- GNAQ (G protein subunit alpha q)
- HTR1A (5-hydroxytryptamine receptor 1A)
- HTR1B (5-hydroxytryptamine receptor 1B)
- HTR1D (5-hydroxytryptamine receptor 1D)
- HTR1E (5-hydroxytryptamine receptor 1E)
- HTR1F (5-hydroxytryptamine receptor 1F)
- HTR5A (5-hydroxytryptamine receptor 5A)
- TAAR8 (trace amine associated receptor 8)

GO term: G protein-coupled serotonin receptor signaling pathway
The series of molecular signals generated as a consequence of a G protein-coupled serotonin receptor binding to one of its physiological ligands.
Identifier: GO:0098664
Synonyms: G-protein coupled serotonin receptor signaling pathway
Parent terms: is a G protein-coupled receptor signaling pathway
Child terms with annotated genes: adenylate cyclase-inhibiting serotonin receptor signaling pathway (9); phospholipase C-activating serotonin receptor signaling pathway (5)
